tRNA wobble guanine modification
Sus scrofa, Gene Ontology annotations

The process in which a guanine at position 34 of a tRNA is post-transcriptionally modified. The wobble nucleoside of the tRNA sequence  (position 34) corresponds to the first position of the anticodon.

Identifier: GO:0002099
Parent terms: is a tRNA wobble base modification
Child terms with annotated genes: tRNA queuosine(34) biosynthetic process (1)
Aspect: biological process
Evidence codes: IBA biological aspect of ancestor; IEA electronic annotation

Genes annotated directly (4):
- QTRT1 (queuine tRNA-ribosyltransferase catalytic subunit 1): involved in, IEA
- QTGAL (queuosine-tRNA galactosyltransferase): involved in, IBA; IEA
- QTMAN (queuosine-tRNA mannosyltransferase): involved in, IEA
- QTRT2 (queuine tRNA-ribosyltransferase accessory subunit 2): involved in, IEA

Further genes annotated to more specific terms (1):
- SLC35F2 (solute carrier family 35 member F2)
